microRNA set: HTT
Species: Homo sapiens
Database: miEAA, miRTarBase mature

microRNAs (7):
hsa-let-7b-5p, hsa-miR-26b-5p, hsa-miR-421, hsa-miR-16-5p, hsa-miR-106b-5p, hsa-miR-324-5p, hsa-miR-17-5p
